# SMN-Gemin2 complex

Organism: Rattus norvegicus
Source: Gene Ontology annotations
Aspect: cellular component
Evidence codes: IEA electronic annotation; ISO sequence orthology

A protein complex that contains the survival motor neuron (SMN) protein and Gemin2; may form the stable core of the larger SMN complex.

Genes annotated directly (1):
- Gemin5 (gem (nuclear organelle) associated protein 5): part of, IEA; ISO

Identifier: GO:0034718
Parent terms: is a RNA polymerase II transcription regulator complex; is a Sm-like protein family complex
